positive regulation of hemoglobin biosynthetic process
Canis lupus familiaris, Gene Ontology annotations

Any process that activates or increases the frequency, rate or extent of the chemical reactions and pathways resulting in the formation of hemoglobin, an oxygen carrying, conjugated protein containing four heme groups and globin.

Identifier: GO:0046985
Synonyms: positive regulation of haemoglobin biosynthesis; positive regulation of haemoglobin biosynthetic process; positive regulation of hemoglobin anabolism; positive regulation of hemoglobin biosynthesis; positive regulation of hemoglobin formation; positive regulation of hemoglobin synthesis
Parent terms: is a positive regulation of macromolecule biosynthetic process; is a regulation of hemoglobin biosynthetic process; is a positive regulation of protein metabolic process
Regulates: positively regulates hemoglobin biosynthetic process
Aspect: biological process
Evidence codes: IEA electronic annotation

Genes annotated directly (2):
- LDB1 (LIM domain binding 1): involved in, IEA
- ABCB10 (ATP binding cassette subfamily B member 10): involved in, IEA
